Organism: Mus musculus
Source: Mouse Genome Informatics, Mammalian Phenotype annotations of single-gene genotypes

Genes whose perturbation gives this phenotype (1):
- Msx2 (msh homeobox 2): Msx2<tm1Rilm>/Msx2<tm1Rilm> PMID:22503753

Phenotype: iris hyperplasia
increase in the number of normal cells in normal arrangement in the iris, typically resulting in increased size
Identifier: MP:0013765
Synonyms: hyperplastic iris
Parent terms: is a abnormal iris morphology
